aplastic anemia
Homo sapiens, Rat Genome Database disease ontology annotations

A normocytic anemia that is characterized by a deficiency of red blood cells, white blood cells and platelets produced by bone marrow.

Identifier: DOID:12449
Synonyms: aplastic anemias; hypoplastic anemia; hypoplastic anemias
Parent terms: is a normocytic anemia; is a Bone Marrow Failure Disorders
Child terms with annotated genes: congenital hypoplastic anemia (89); sideroblastic anemia (20); Bone Marrow Failure Syndrome 1 (1)
Evidence codes: EXP inferred from experiment; IAGP association of genotype and phenotype; IEP expression pattern; ISO sequence orthology; ISS sequence or structural similarity

Genes annotated directly (35):
- FAS (Fas cell surface death receptor): IEP PMID:11876982; IEP PMID:7577642
- TERT (telomerase reverse transcriptase): EXP from CTD PMID:15814878; IAGP from ClinVar; IAGP from ClinVar PMID:15814878; 13 more
- EPHX1 (epoxide hydrolase 1): disease progression, IAGP PMID:26999617 | susceptibility, IAGP PMID:21228718
- HLA-DQB1 (major histocompatibility complex, class II, DQ beta 1): IAGP PMID:12070003 | severity, IAGP PMID:24979673 | treatment, IAGP PMID:7994040
- TINF2 (TERF1 interacting nuclear factor 2): IAGP from ClinVar PMID:20301779
- RTTN (rotatin): IAGP from ClinVar PMID:22939636
- TGFB1 (transforming growth factor beta 1): severity, IEP PMID:24028718 | susceptibility, IAGP PMID:24362456
- CD86 (CD86 molecule): IEP PMID:21234821
- FLT3LG (fms related receptor tyrosine kinase 3 ligand): IEP PMID:7492765
- F10 (coagulation factor X): IAGP from ClinVar PMID:12028042
- CD40LG (CD40 ligand): IEP PMID:22537155
- TNF (tumor necrosis factor): IAGP PMID:12941546
- POLA1 (DNA polymerase alpha 1, catalytic subunit): IAGP from ClinVar PMID:25741868
- RASA3 (RAS p21 protein activator 3): ISS from MouseDO
- GSTT1 (glutathione S-transferase theta 1): susceptibility, IAGP PMID:14681495
- GATA2 (GATA binding protein 2): IEP PMID:11328281
- HLA-DQA1 (major histocompatibility complex, class II, DQ alpha 1): IAGP PMID:12070003 | treatment, IAGP PMID:7994040
- NBN (nibrin): EXP from CTD; IAGP from OMIM; IAGP from ClinVar PMID:12353271; 11 more
- HBB (hemoglobin subunit beta): IAGP from ClinVar PMID:15181845
- WDR81 (WD repeat domain 81): IAGP from ClinVar PMID:16371500
- IFNG (interferon gamma): EXP from CTD; IAGP from ClinVar; IAGP from OMIM; 2 more | susceptibility, IAGP PMID:15327519; IAGP PMID:18426658 | treatment, IAGP PMID:20953611
- DKC1 (dyskerin pseudouridine synthase 1): IAGP PMID:26360549
- PRF1 (perforin 1): EXP from CTD; IAGP from OMIM; IAGP from ClinVar PMID:11179007; 18 more
- SBDS (SBDS ribosome maturation factor): EXP from CTD; IAGP from ClinVar; IAGP from ClinVar PMID:12496757; 3 more | susceptibility, IAGP from OMIM
- CSF2 (colony stimulating factor 2): EXP from CTD PMID:12221670
- SYP (synaptophysin): IAGP from ClinVar PMID:25741868
- DDX41 (DEAD-box helicase 41): IAGP from ClinVar
- GFI1B (growth factor independent 1B transcriptional repressor): IEP PMID:17156408
- CSF3 (colony stimulating factor 3): EXP from CTD PMID:10544668
- KIT (KIT proto-oncogene, receptor tyrosine kinase): severity, ISO PMID:7694680
- ANAPC2 (anaphase promoting complex subunit 2): IEP PMID:28968996
- THPO (thrombopoietin): IAGP PMID:24085763
- SETD5 (SET domain containing 5): IAGP from ClinVar PMID:24680889
- CREBBP (CREB binding lysine acetyltransferase): IAGP from ClinVar PMID:25741868
- GSTM1 (glutathione S-transferase mu 1): susceptibility, IAGP PMID:16079101

Shown not to apply (2):
- GSTT1 : no association, IAGP PMID:16227674
- THPO : no association, IAGP PMID:22686250

Further genes annotated to more specific terms (103):
- GH1 (growth hormone 1)
- FANCI (FA complementation group I)
- ALAD (aminolevulinate dehydratase)
- ABCB7 (ATP binding cassette subfamily B member 7)
- SLC11A2 (solute carrier family 11 member 2)
- USP1 (ubiquitin specific peptidase 1)
- FLVCR1 (FLVCR choline and heme transporter 1)
- RPS27 (ribosomal protein S27)
- RPL27 (ribosomal protein L27)
- BRCA2 (BRCA2 DNA repair associated)
- POLGARF (POLG alternative reading frame)
- IKZF1 (IKAROS family zinc finger 1)
- IL10 (interleukin 10)
- RPS15A (ribosomal protein S15a)
- RPS10 (ribosomal protein S10)
- RPS17 (ribosomal protein S17)
- FANCF (FA complementation group F)
- DIPK1A (divergent protein kinase domain 1A)
- SRP72 (signal recognition particle 72)
- RPL26 (ribosomal protein L26)
- GATA1 (GATA binding protein 1)
- RAD51 (RAD51 recombinase)
- RPS26 (ribosomal protein S26)
- ALAS2 (5'-aminolevulinate synthase 2)
- UMPS (uridine monophosphate synthetase)
- KLF1 (KLF transcription factor 1)
- FAAP100 (FA core complex associated protein 100)
- ZNF469 (zinc finger protein 469)
- RPL31 (ribosomal protein L31)
- RPL11 (ribosomal protein L11)
- GDF15 (growth differentiation factor 15)
- MAD2L2 (mitotic arrest deficient 2 like 2)
- RPL9 (ribosomal protein L9)
- FANCA (FA complementation group A)
- RPS7 (ribosomal protein S7)
- RPL19 (ribosomal protein L19)
- RFWD3 (ring finger and WD repeat domain 3)
- ZNF276 (zinc finger protein 276)
- DCLRE1B (DNA cross-link repair 1B)
- HSCB (HscB mitochondrial iron-sulfur cluster cochaperone)
- MX1 (MX dynamin like GTPase 1)
- HSPA9 (heat shock protein family A (Hsp70) member 9)
- PUS1 (pseudouridine synthase 1)
- ZNF699 (zinc finger protein 699)
- POLG (DNA polymerase gamma, catalytic subunit)
- EPO (erythropoietin)
- UBE2T (ubiquitin conjugating enzyme E2 T)
- PEX5 (peroxisomal biogenesis factor 5)
- TFRC (transferrin receptor)
- RPL35 (ribosomal protein L35)
- SPATA2L (spermatogenesis associated 2 like)
- RPL5 (ribosomal protein L5)
- DYRK1B (dual specificity tyrosine phosphorylation regulated kinase 1B)
- RPS24 (ribosomal protein S24)
- PALB2 (partner and localizer of BRCA2)
- RPS19 (ribosomal protein S19)
- PCNT (pericentrin)
- SOD2 (superoxide dismutase 2)
- FANCE (FA complementation group E)
- MT-CO1 (mitochondrially encoded cytochrome c oxidase I)
- AOPEP (aminopeptidase O (putative))
- FANCD2 (FA complementation group D2)
- SLC25A38 (solute carrier family 25 member 38)
- FANCL (FA complementation group L)
- FANCG (FA complementation group G)
- RPS29 (ribosomal protein S29)
- CAD (carbamoyl-phosphate synthetase 2, aspartate transcarbamylase, and dihydroorotase)
- XRCC2 (X-ray repair cross complementing 2)
- MT-ATP6 (mitochondrially encoded ATP synthase 6)
- BRIP1 (BRCA1 interacting DNA helicase 1)
- RPSA (ribosomal protein SA)
- CALR (calreticulin)
- BRCA1 (BRCA1 DNA repair associated)
- PHLDB1 (pleckstrin homology like domain family B member 1)
- GLRX5 (glutaredoxin 5)
- FANCC (FA complementation group C)
- ARSA (arylsulfatase A)
- SLC19A2 (solute carrier family 19 member 2)
- FANCM (FA complementation group M)
- TSR2 (TSR2 ribosome maturation factor)
- TRNT1 (tRNA nucleotidyl transferase 1)
- HAMP (hepcidin antimicrobial peptide)
- LARS2 (leucyl-tRNA synthetase 2, mitochondrial)
- HIRA (histone cell cycle regulator)
- RPL15 (ribosomal protein L15)
- RPL35A (ribosomal protein L35a)
- VRK2 (VRK serine/threonine kinase 2)
- LOC107303338
- ERCC4 (ERCC excision repair 4, endonuclease catalytic subunit)
- RAD51C (RAD51 paralog C)
- YARS2 (tyrosyl-tRNA synthetase 2)
- HEATR3 (HEAT repeat containing 3)
- HLA-DRB1 (major histocompatibility complex, class II, DR beta 1)
- LOC112486223
- FANCB (FA complementation group B)
- RPL18 (ribosomal protein L18)
- ZNF780B (zinc finger protein 780B)
- RPL4 (ribosomal protein L4)
- RPS28 (ribosomal protein S28)
- ADA2 (adenosine deaminase 2)
- FANCD2OS (FANCD2 opposite strand)
- RPS20 (ribosomal protein S20)
- SLX4 (SLX4 structure-specific endonuclease subunit)
